Craniosynostosis-skeletal and cerebellar anomalies-learning disabilities syndrome
Homo sapiens, Orphanet rare diseases and associated genes

Identifier: ORPHA:672985
Parent terms: is a Syndromic craniosynostosis

Associated genes (1):
- ZIC1 (Zic family zinc finger 1): disease-causing germline mutation(s), PMID:30391508
